GO term: S-adenosylmethionine biosynthetic process
Species: Danio rerio
Database: Gene Ontology annotations
Description: The chemical reactions and pathways resulting in the formation of S-adenosylmethionine, S-(5'-adenosyl)-L-methionine, an important intermediate in one-carbon metabolism.
Identifier: GO:0006556
Synonyms: S-adenosyl methionine biosynthesis; S-adenosyl methionine biosynthetic process; S-adenosylmethionine anabolism; S-adenosylmethionine biosynthesis; S-adenosylmethionine formation; S-adenosylmethionine synthesis
Parent terms: is a sulfur compound biosynthetic process; is a S-adenosylmethionine metabolic process
Aspect: biological process
Evidence codes: IBA biological aspect of ancestor; IEA electronic annotation; ISS sequence or structural similarity

Genes annotated directly (2):
- mat2b (methionine adenosyltransferase 2 non-catalytic beta subunit methionine): involved in, ISS; IBA; IEA
- mettl16 (methyltransferase 16, N6-methyladenosine): acts upstream of, ISS
